# rRNA (uridine-N3-)-methyltransferase activity

Organism: Saccharomyces cerevisiae S288C
Source: Gene Ontology annotations
Aspect: molecular function
Evidence codes: IBA biological aspect of ancestor; IEA electronic annotation; IMP mutant phenotype

Catalysis of the reaction: S-adenosyl-L-methionine + rRNA = S-adenosyl-L-homocysteine + rRNA containing N3-methyluridine.

Genes annotated directly (2):
- BMT5 (25S rRNA (uracil2634-N3)-methyltransferase): enables, IMP PMID:24335083; IEA; IBA
- BMT6 (25S rRNA (uracil2843-N3)-methyltransferase): enables, IMP PMID:24335083

Identifier: GO:0070042
Parent terms: is a N-methyltransferase activity; is a rRNA (uridine) methyltransferase activity
